# PMC2575825__F4

Organism: Homo sapiens
Source: Harmonizome dataset PFOCR Pathway Figure Associations 2023
Set type: pathway

Glutathionine (GSH) redox network (Pathway Figure Optical Character Recognition, )

Genes (10):
- HRAS (HRas proto-oncogene, GTPase)
- GGT5 (gamma-glutamyltransferase 5)
- RBP1 (retinol binding protein 1)
- HAGHL (hydroxyacylglutathione hydrolase like)
- GGT1 (gamma-glutamyltransferase 1)
- PTGES (prostaglandin E synthase)
- PTGDS (prostaglandin D2 synthase)
- CFTR (CF transmembrane conductance regulator)
- GGT6 (gamma-glutamyltransferase 6)
- EGFR (epidermal growth factor receptor)

Study: PMC2575825
Link: https://pfocr.wikipathways.org/figures/PMC2575825__F4.html
